PMC2802426__F2
Homo sapiens, Harmonizome dataset PFOCR Pathway Figure Associations 2023

Schematic model of molecular mechanisms underlying regulation of gene transcription and protein translation during mGluR-LTD in postsynaptic neurons of hippocampal CA3-CA1 synapses (Pathway Figure Optical Character Recognition, )

Study: PMC2802426
Link: https://pfocr.wikipathways.org/figures/PMC2802426__F2.html
Set type: pathway

Genes (13):
- MTOR (mechanistic target of rapamycin kinase)
- MAP1B (microtubule associated protein 1B)
- ARC (activity regulated cytoskeleton associated protein)
- EGF (epidermal growth factor)
- SRC (SRC proto-oncogene, non-receptor tyrosine kinase)
- GRB2 (growth factor receptor bound protein 2)
- PSD (pleckstrin and Sec7 domain containing)
- CDK4 (cyclin dependent kinase 4)
- EEF2 (eukaryotic translation elongation factor 2)
- E2F1 (E2F transcription factor 1)
- EEF2K (eukaryotic elongation factor 2 kinase)
- ELK1 (ETS transcription factor ELK1)
- ATF2 (activating transcription factor 2)
